Organism: Danio rerio
Source: FishEnrichr library GO Biological Process GeneRIF Predicted zscore
Set type: genes predicted for the term from their co-expression with genes already linked to it

Genes (93):
foxi1, ctcf, tnnt3a, dvl2, kri1, plrg1, stm, ror2, smyhc1, ddx39ab, cav3, rapsn, trim63a, ezh2, rac1a, uhrf1, sox19a, jam3b, msrb3, lrrc39, tor1, tnnt2a, actn2b, metap2b, nppa,
kcnh6a, pcna, vrtn, vangl2, esco2, ybx1, ddx27, stac3, ppp2r3a, itga5, rnf207b, dkc1, ttk, cdc25b, ssrp1a, prim1, sae1, vox, apela, unc45b, pip5k1aa, fbl, fgf3, etv4, tpm4a,
pou5f3, hdac1, gata6, ncaph, nolc1, smyd1b, asb11, ccne1, smarca4a, gpc4, elavl1a, ctnna1, atp2a1, gata5, dtnba, pdlim7, rock2a, snai1a, chrnd, id1, cdt1, slc43a1a, amotl2a, mych, slc16a1b,
hcfc1a, ldb3a, yap1, nipblb, hspb7, tbx16, gspt1l, snu13b, ryk, panx1a, akap12b, ccnd1, smo, sox11b, vdac2, sox3, arf1, ajuba

Gene set: regulation of muscle hypertrophy (GO:0014743)
